Organism: Macaca mulatta
Source: Gene Ontology annotations
Aspect: biological process
Evidence codes: IBA biological aspect of ancestor; IEA electronic annotation; ISS sequence or structural similarity

Genes annotated directly (4):
- TGM3 (transglutaminase 3): involved in, IEA; IBA
- CASP3 (caspase 3): involved in, IBA
- F7FL02: involved in, IBA
- MED1 (mediator complex subunit 1): involved in, IEA; ISS

Genes annotated directly: involved in, IBA; IEA (4):
KRT10 ST14 TGM1 KRT16

Genes annotated directly: involved in, IEA (27):
DSP, LOC711440, NXPE3, WNT16, POU2F3, SCEL, EVPL, PNPLA1, UGCG, CLIC4, SLC39A2, CSTA, EPHA2, MAFB, PLEC, GRHL2, ACER1, BCR, TXNIP, CERS3, WNT5A, ANXA1, ASAH1, OPN3, ADAM9,
IL17A, IVL

Further genes annotated to more specific terms (30):
ABCA12 CASP14 CDH3 CDSN EXPH5 IFT22 IFT27 KDF1 KRT1 KRT2 KRT3 KRT4 KRT7 KRT71 KRT73 KRT74 KRT75 KRT76 KRT78 KRT79 KRT80 KRT82 KRT84 KRT85 KRT86
LOC100424162 LOC697511 LOC718942 LOC718983 PI3

GO term: keratinocyte differentiation
The process in which a relatively unspecialized cell acquires specialized features of a keratinocyte.
Identifier: GO:0030216
Synonyms: keratinocyte cell differentiation
Parent terms: is a epidermal cell differentiation; part of skin development
Child terms with annotated genes: keratinocyte development (7); keratinization (29)
